GO term: histone H3K56 acetyltransferase activity
Species: Candidozyma auris
Database: Gene Ontology annotations
Description: Catalysis of the reaction: acetyl-CoA + histone H3 L-lysine (position 56) = CoA + histone H3 N6-acetyl-L-lysine (position 56).
Identifier: GO:0032931
Synonyms: histone acetylase activity (H3-K56 specific); histone acetyltransferase activity (H3-K56 specific); histone H3-K56 acetyltransferase activity; histone lysine N-acetyltransferase activity (H3-K56 specific)
Parent terms: is a histone H3 acetyltransferase activity
Aspect: molecular function
Evidence codes: IEA electronic annotation; IMP mutant phenotype

Genes annotated directly (2):
- RTT109 (H3 histone acetyltransferase RTT109): enables, IMP PMID:40394068; IEA
- GCN5 (histone acetyltransferase GCN5): enables, IMP PMID:40394068
